Organism: Homo sapiens
Source: ChEA3 tissue library, brain
Content: genes co-expressed with the factor in samples of this tissue

Co-expressed genes (300):
FRK, HTN1, CFAP69, TIGD1, MIPOL1, RPAP2, ZNF471, FAM241A, TRAPPC3L, AP002962.1, ASTN2, XAF1, NOPCHAP1, TMEM212, KYNU, SFT2D2, ZC3H11D, FSIP2, MYLK3, FCRL5, ADAM32, FBXO15, REXO1L1P, NXNL2, PARP15,
INTU, TPH2, ARHGAP15, RP11-536C10.3, KCNE4, RP11-749H20.3, SPATA6L, SPTLC3, SHISA9, CYSLTR1, ZSCAN30, RDH16, DELEC1, ANKRD36C, TFPI, RP11-153M7.3, TECRL, CCDC122, AKR1B15, EPPIN, SULT1B1, MORC4, TCAF2, KLRD1, GADL1,
CLN5, SLFN12L, FAM228B, WDPCP, AL023806.1, ODF2L, ATP10B, AC008072.1, BLOC1S6, ERVW-1, ACSM2A, REL, ORC4, POTEC, PUS7L, LDHAL6CP, ASB3, MAB21L3, ACOT11, OPHN1, ATP9B, HTN3, ABCA9, CYP3A5, ANKRD36,
TMEM182, UGGT2, TBC1D8B, CYB5R4, ABO, ABCC9, HTRA4, ALPK1, LINC02898, CCDC90B, SOD2, SZT2, TMEM45A, ADAMTSL3, HLA-DQA1, BAZ2B, NEDD4, MCTP2, CCDC125, CHD9, KIAA1328, CCDC144A, CCDC169, TEX35, EYS,
DYNAP, HELB, EFCAB6, C4BPB, KPNA5, PCDHA4, RP11-453N18.1, REV3L, LCLAT1, CCDC30, APOL4, RP11-484L7.2, ZNF292, CFLAR, GALR1, B4GALNT2, ANKRD36BP2, IGFL4, ADH4, HSD17B2, ZNF638, POU2AF1, GBP4, ASB4, CCDC144BP,
RASEF, PHIP, RP1-76C18.1, ANKRD36B, TAC4, SREK1, PATE4, MPV17L, RP11-455G16.1, ZNF519, KMT2C, ZNF37A, CPN2, DNAJC10, RP11-124L9.2, FMO5, ATXN3, JMJD1C, TOGARAM2, CTD-2554C21.2, SUCLG2P4, AGO3, N4BP2L2, SLC22A25, ETNK1,
SLC14A2, ANKLE1, CCDC88A, TPTEP1, EFCAB3, SHPRH, ARID4A, KIR3DX1, TEX9, STK3, RP11-307A17.2, CTCFL, WTIP, TCF4, MCOLN3, CSPG4P12, TBC1D32, OLA1P3, ZNF562, ZDHHC15, CFAP54, ANKRD20A19P, UGT1A1, SULT1C5P, BDP1,
ZNF37BP, GSG1, ABCA6, RP11-568K15.1, PLEKHA5, CAPS2, POU5F2, SRSF6, RP4-635E18.9, SNTG1, RGPD5, SKINT1L, SRSF3, ACSM2B, KLF8, THUMPD1, AC008565.1, NPAP1, THOC2, SNRPGP10, CPLANE1, PPIP5K2, HAT1, NHSL1, TMEM33,
PGBD2, CENPC, MTRFR, BMS1P1, ZNF286A, VPS13B, CSPP1, SOX4, EIF4E, CEP162, CYB5R5, VNN3P, RP13-36G14.3, PPP1R12A, POLR2J3, ZNF670-ZNF695, RP11-526A4.1, OPRM1, RBM25, APOL6, NPIPA7, CLEC4E, CCDC66, CEP350, SCART1,
GSTO2, CDC42BPA, LHFPL5, NFIA, STMN1, ZNF891, IQCF3, L2HGDH, ZNF451, ARID1B, NEMF, CCDC144CP, RPS4XP5, MBD5, MMS22L, KANSL1L, UBE3A, SAR1B, EFHC1, SPDYE16, PDS5B, TNRC6B, CYSLTR2, NUP107, AHI1,
TLK1, PNISR, PDE6A, SRGAP2C, TRIP11, ATAD2B, F2RL3, RIMKLB, RNASEL, CCDC171, WHAMMP3, TMC2, MRPL42, CSNK1A1, SUGT1, GCSAML, RP11-203I2.2, TTN, ABHD12B, HNRNPA1P54, C8orf34, RP11-460G11.2, ANKRD20A5P, CEP290, CRLF3,
LST1, TET2, C4orf36, TCF23, SYNE2, INTS6, SYT14, MYOM3, IGDCC4, RP11-386I23.1, ANKRD10, CA5B, TPCN2, KLHL28, STAG3L3, SLC35F1, KMT2E, ZNF814, MARCKS, ZNF611, C6orf62, CHP2, ADGB, TPRXL, TMEM236

Transcription factor: ZNF480 (zinc finger protein 480)
